Processed meat intake 1349
Homo sapiens, Enrichr library UK Biobank GWAS v1

Set type: genes mapped to variants associated with a trait
Resource: https://www.ukbiobank.ac.uk/tag/gwas/

Genes (13):
- ROBO2 (roundabout guidance receptor 2)
- DCDC1 (doublecortin domain containing 1)
- NEGR1 (neuronal growth regulator 1)
- ZNF516 (zinc finger protein 516)
- KCNQ5 (potassium voltage-gated channel subfamily Q member 5)
- FGF21 (fibroblast growth factor 21)
- SATB1 (SATB homeobox 1)
- PHF5A (PHD finger protein 5A)
- BLK (BLK proto-oncogene, Src family tyrosine kinase)
- MSRA (methionine sulfoxide reductase A)
- FST (follistatin)
- XKR6 (XK related 6)
- ARL5B (ARF like GTPase 5B)
